Organism: Homo sapiens
Source: Harmonizome dataset GAD Gene-Disease Associations
Set type: disease
Association: gene-disease associations curated from genetic association studies
Measurement: genetic association by data aggregation from genome-wide association and other genetic association studies

Genes (7):
- AR (androgen receptor)
- GSTM1 (glutathione S-transferase mu 1)
- GSTT1 (glutathione S-transferase theta 1)
- NAT1 (N-acetyltransferase 1)
- TNF (tumor necrosis factor)
- TP53 (tumor protein p53)
- XPC (XPC complex subunit, DNA damage recognition and repair factor)

Gene list: carcinoma, hepatocellular; hepatitis b; hepatitis c; lcc - liver cell carcinoma; liver neoplasms
disease cluster belonging to disease group cancer (Genetic Association Database)
